microRNA set: GO0036064 cilium basal body
Species: Mus musculus
Database: miEAA, miRWalk GO mature

microRNAs (1):
- mmu-miR-425-5p
